# GBX2 (gastrulation brain homeobox 2)

Organism: Homo sapiens
Source: ChEA3 tissue library, upper GI
Content: genes co-expressed with the factor in samples of this tissue

Co-expressed genes (300):
MEMO1P1, TUBB8P6, OR2T33, OR2T32P, RP11-12N13.1, RP11-115M14.1, TMEM132D, KCTD4, PENK, IQCJ, FREM3, GRIK1, KCNK10, RP11-361M10.3, C11orf87, CCK, RP11-83A24.1, GNG8, RETREG1, GPC5, CHRM3, MEP1B, TUBB8P7, YWHAH, RAB5CP1,
RPL12P27, AL022397.1, MAML3, JPH4, QNG1, RP5-1107A17.2, RP11-173M1.5, NALF1, RPS3AP34, PLPP4, CPNE2, C19orf81, CARTPT, LHFPL4, CTB-33G10.1, CTC-559E9.13, SLC8A3, RP13-33H18.1, VSTM2B, KHDRBS3, ATP6V1E2, PTDSS1, GDPD5, SHQ1, CHODL,
NOS1AP, CBLN2, WNT16, TH, KLHL1, TLE6, STMN2, RP11-2J18.1, POP7, PACSIN1, RP11-471B18.1, SMPX, KBTBD8, MGAT5B, DKK1, HCN3, CAP2, RP11-332O19.2, ZKSCAN4, VIP, ZCCHC12, RAB39B, CRABP1, ABCC8, NWD2,
RP5-1063M23.3, HSPA8P18, EPHB1, NPY, C22orf42, UNC5D, RPL7AP14, RRAGB, RGS17, MATCAP2, PFN2, TAS2R14, RNF208, KRT18P17, SYT16, ATP1A3, MAB21L1, SHTN1, CTD-2224J9.4, EPOP, NRG1, CUX2, DCTN2, DUTP3, RHOT1P3,
PRDX2P1, SIRPD, OR14C36, GNG2, RTN3P1, FAM219A, PNMA8B, EEF1B2P2, AC006994.3, PCDHA3, B4GALT6, CTD-3105H18.4, PRMT6, GSDME, SLC25A14, SPATA2, CTB-50E14.5, RP1-40G4P.1, SMKR1, FRS3, ZNF496, EFNB3, MSH4, TEX261, SYT4,
GPR19, DRGX, SV2C, EIF3FP3, MPP2, GAPDHP40, VAT1L, CACNB3, CD5, NOC4L, RP11-420J11.1, ZNF862, GCNT1P3, RSAD1, NGB, APC2, TCTA, ZNF174, GTF2I, OGFOD1P1, PCDHA1, NDC1, IFIT1B, AC096664.1, MSANTD3,
ENO2, PCDHAC1, SLC9A6, RP11-543P15.1, GAL, DPYSL5, SORCS2, SYT7, CALM2P2, STIP1, ANGEL1, ACOT1, TWNK, NRG3, SAMD14, SLC10A3, YWHAQ, RP1-281H8.3, PSMB5, CTD-2207O23.3, RP11-136C24.3, DYNLL2, ACTR3, GAPDHP2, RP11-492D6.3,
NDRG4, SMS, SLC15A4, ZMYM3, CCDC184, FAM167A, FSCN1, FAR2, SYNGR3, FARSA, KARS1, ACTR3C, AMIGO2, SCAMP3, CCT5, JAKMIP2, DPYSL3, HIRA, PTGFR, SLC25A4, REEP2, DNAJB1P1, HECTD3, FAIM2, C8orf89,
AL022067.1, RPL21P112, SYT3, OSTN, B4GALNT1, SYBU, PRNP, LMTK3, SLC1A2, UBE2B, ZNF155, DGKB, NOS1, VPS33B, TKT, CACNA1B, SEZ6L2, BLCAP, KCNIP4, AAGAB, TRIB2, NOP2, STK31, KCNQ3, NCDN,
DHRS13, GPR68, SH2D1A, DNER, CFAP20, LINGO1, RP11-345K20.2, FCHO1, KIAA0930, ZBTB24, ETV1, DEPDC4, RP11-727F15.14, PSD2, RPL12P35, MAP2, UBALD2, TUBG1P, TPT1P1, ACOT9, CDH12, USP9YP21, EN2, CS, NAP1L5,
CSE1L, MTA1, NUCLEOLIN, CTNNA2, YDJC, FGF1, ZFHX2, ECE2, TBCE, PRPH, HS3ST4, ATP2C1, NFKBIE, DACT1, GRK3, ARPP21, RP1-97D16.1, NCSTN, TPM3, DCTN1, PITRM1, TRIM65, RAC1P1, SEZ6L, RP3-422G23.4,
AGPS, TOMM34, RP11-416H1.1, CADM2, GRM8, YBX1, YWHAG, FAM162B, ZNF668, SNTA1, PCSK2, THSD7B, RP11-8J23.1, DCDC2B, MSI2, HMGN2P17, XRCC6, SF3B3, GDI2, NKRF, LRP8, ZNF776, NOL11, RTBDN, CD9
